ZNF329 (zinc finger protein 329)
Homo sapiens, ChEA3 tissue library, other lower GI

Content: genes co-expressed with the factor in samples of this tissue

Co-expressed genes (300):
KIAA1958, ERC2, ZNF791, CRLF3, ZNF26, FBXL20, TADA2A, RP11-10O17.1, ZNF431, ZNF268, EXOSC6, USP8, ZNF440, LRRC57, ZNF713, KCNJ5, OTUD7B, EXPH5, BDP1, ZNF793, ZNF114, MPV17L, ANKRD12, CLIP1, YWHAQP5,
ZBTB25, GALR1, ZFP42, YIPF4, RBM39, SHTN1, MAS1, PCDHB1, SMARCC1, NPFFR1, TMEM68, PPP1R9A, ZCCHC2, SCAI, UNC13C, BOD1L1, OR7E94P, HOOK3, DDX25, MLANA, PRRG4, ARID4B, SCRG1, ZNF566, RPS6KA6,
ODF2L, GABRG3, KAT7, ATP1B1P1, ZNF283, MTND5P26, IZUMO1, AC003989.4, GABPB2, AC073109.2, PRRC2C, SERAC1, ESCO1, PDE6A, ZNF397, ZNF432, ZNF347, DEUP1, RP11-462B18.1, CNKSR3, ZNF527, AC012066.1, AP000721.4, G6PC2, COX18,
ZNF486, NEMF, SLFN12L, KIR3DX1, GLB1L3, MAK, CFAP97D1, AFG2A, ZNF8, RP11-326L17.1, RPS20P22, CNTNAP3P2, VPS41, HELB, CA5B, AGO3, PPFIBP1, TATDN2P1, MTO1, STRIP2, C17orf75, ZNF302, OR7E28P, ZNF419, SRP19,
SLC26A5, MEMO1, RP11-206P5.1, PRAMENP, OPRM1, KCNG4, SPICE1, ANKRD36, SLC25A33, SRGAP3, RP11-56M3.1, SLC60A2, ZNF844, CEACAM8, SGK3, MEFV, ZNF461, TTYH1, ZNF619, CTD-3006G17.2, PHACTR4, METTL21A, EEF1GP7, TRIM60P14, ZNF383,
SENP7, C5AR2, AE000661.36, DUSP28, CCNL2P1, LRRC49, TUT7, AKAP5, ZNF264, GOSR1, CCDC122, RP13-228J13.8, PLA2G2C, AP000619.5, PAAF1, ST8SIA1, ZNF439, RP11-793I11.1, RNF115, ZNF234, LRRFIP1, HMGA1P3, OR4N3P, MRPS31P2, B3GALNT2,
ZNF600, PLEKHA1, TMEM40, ZNF70, FOXP1, AC003682.17, ARHGEF28, TIAM1, RPS6KA5, ARHGEF35, DLEU7, TRIM72, ZNF615, PLA2G3, FBXL2, RP11-321A17.3, CCDC171, ZNF555, SLC22A20P, VASH2, ACVR2B, KCNB1, PPIAL4G, GPAA1P2, PGBD4,
HMGB1P45, ZNF100, RAET1E, KDM5A, LINC02210, POFUT4, HINFP, ATXN3, SLC35E3, ZNF675, EIF4HP2, SYCP3, ZNF197, MYLK3, RAB3IP, SNIP1, ZNF121, KRT8P23, AP4S1, RP11-217O12.1, TAF8, PAWR, C6orf163, RPP14, MARVELD2,
ZNF891, MINDY2, ZNF382, C5orf63, MAST4, ZNF562, CRYZL1, IFT54, OR7E37P, TDP1, RP11-175B9.2, NSD3, P2RX2, DNAJC28, CEP57L1, ANKRD36C, ANKRD36B, SCAF11, RP11-179A10.2, MECOM, KMT2E, ZNF714, CADM1, ZNF99, CFAP418,
GCNT2, GCNA, PLCB4, FAM110D, RP4-570O12.2, ESYT3, ZNF320, DOCK7, MACO1, CSPG4P12, RP11-15J10.8, ZNF471, CD200, GDAP2, ZNF875, ANKRD18A, CYP20A1, DDX52, NOX4, SNX29P2, MAGEB17, CFAP69, LRRTM2, ZNF557, LYRM7,
MTA3, PDHX, MCPH1, ZNF583, RPL21P44, GON4L, ZC3HAV1L, C8orf34, HNRNPA1P54, SCYL3, SAG, ZBTB43, MRGPRX3, ZNF765, ZNF273, CCDC141, CFAP251, TNFRSF9, CNR2, ZFP14, PEX26, ZNF101, FGF17, ZNF292, ITSN2,
KCNJ6, XRCC2, ZNF506, RP11-1275J23.3, AGBL4, FSIP2, TMOD3, SERPINB10, KCNA7, RPL21P6, ZNF7, TRMT2B, HERC4, GPATCH2, AADACL2, TBC1D32, ZBTB35, CTD-2026D20.3, PURA, CRPPA, CCDC125, SANBR, RASEF, KIF6, CCDC90B
